Organism: Aspergillus nidulans FGSC A4
Source: Gene Ontology annotations
Aspect: biological process
Evidence codes: IBA biological aspect of ancestor; IEA electronic annotation; ISS sequence or structural similarity

Genes annotated directly (2):
- ANIA_05815 (aurora family serine/threonine-protein kinase): involved in, IEA
- ndc80: involved in, ISS

Genes annotated directly: involved in, IBA (7):
- ANIA_00143 (DASH complex subunit DAD3 family protein)
- ANIA_02686 (DASH complex subunit DAD1)
- ANIA_03710 (DASH complex subunit DAM1)
- ANIA_04612 (DASH complex subunit SPC19)
- ANIA_04961 (DASH complex subunit DUO1)
- ANIA_08719 (DASH complex subunit HSK3 family protein)
- ANIA_11344 (DASH complex subunit DAD4)

GO term: mitotic sister chromatid biorientation
The mitotic cell cycle process in which sister chromatids establish stable, end-on attachments to the plus ends of microtubules emanating from opposite spindle poles, oriented such that separation can proceed. This is the final step in metaphase plate congression.
Identifier: GO:1990758
Parent terms: is a sister chromatid biorientation; is a attachment of mitotic spindle microtubules to kinetochore
